GO term: rRNA methyltransferase activity
Species: Canis lupus familiaris
Database: Gene Ontology annotations
Description: Catalysis of the transfer of a methyl group from S-adenosyl-L-methionine to a nucleoside residue in an rRNA molecule. The methyl group can be transfered to the nucleobase or to the ribose group of the nucleoside.
Identifier: GO:0008649
Parent terms: is a RNA methyltransferase activity; is a S-adenosylmethionine-dependent methyltransferase activity; is a catalytic activity, acting on a rRNA
Child terms with annotated genes: rRNA (adenine) methyltransferase activity (8); rRNA (cytosine) methyltransferase activity (5); rRNA (guanine) methyltransferase activity (4); rRNA (uridine) methyltransferase activity (3); rRNA (pseudouridine) methyltransferase activity (1)
Aspect: molecular function
Evidence codes: IBA biological aspect of ancestor; IEA electronic annotation

Genes annotated directly (3):
- FBL (fibrillarin): enables, IBA; IEA
- FBLL1 (fibrillarin like rRNA 2'-O-methyltransferase 1): enables, IBA; IEA
- FTSJ3 (FtsJ RNA 2'-O-methyltransferase 3): enables, IEA

Further genes annotated to more specific terms (19):
ALG9 BUD23 DIMT1 EMG1 LOC478072 METTL15 METTL25B METTL5 MRM1 MRM2 MRM3 NOP2 NSUN2 NSUN5 NSUN6 RRP8 TFB1M TFB2M ZCCHC4
